ZNF8
Homo sapiens, miEAA, miRTarBase mature

microRNAs (70):
- hsa-let-7a-5p
- hsa-let-7b-5p
- hsa-let-7c-5p
- hsa-let-7d-5p
- hsa-let-7e-5p
- hsa-let-7f-5p
- hsa-let-7g-5p
- hsa-let-7i-5p
- hsa-miR-1285-5p
- hsa-miR-1304-3p
- hsa-miR-1343-5p
- hsa-miR-1911-5p
- hsa-miR-193b-5p
- hsa-miR-214-5p
- hsa-miR-2276-3p
- hsa-miR-24-3p
- hsa-miR-3150a-3p
- hsa-miR-3155a
- hsa-miR-3155b
- hsa-miR-3170
- hsa-miR-3175
- hsa-miR-3194-3p
- hsa-miR-3663-5p
- hsa-miR-3927-3p
- hsa-miR-411-5p
- hsa-miR-4428
- hsa-miR-4458
- hsa-miR-4500
- hsa-miR-4635
- hsa-miR-4685-5p
- hsa-miR-4747-5p
- hsa-miR-4790-3p
- hsa-miR-484
- hsa-miR-491-5p
- hsa-miR-5001-3p
- hsa-miR-5196-5p
- hsa-miR-541-3p
- hsa-miR-5586-5p
- hsa-miR-5587-5p
- hsa-miR-5693
- hsa-miR-583
- hsa-miR-6131
- hsa-miR-624-5p
- hsa-miR-654-5p
- hsa-miR-6736-3p
- hsa-miR-6763-5p
- hsa-miR-6769a-5p
- hsa-miR-6769b-5p
- hsa-miR-6778-3p
- hsa-miR-6787-3p
- hsa-miR-6791-3p
- hsa-miR-6796-3p
- hsa-miR-6799-5p
- hsa-miR-6801-5p
- hsa-miR-6825-5p
- hsa-miR-6829-3p
- hsa-miR-6831-5p
- hsa-miR-6832-5p
- hsa-miR-6836-3p
- hsa-miR-6837-5p
- hsa-miR-6855-5p
- hsa-miR-6871-5p
- hsa-miR-6890-3p
- hsa-miR-6890-5p
- hsa-miR-6895-5p
- hsa-miR-7113-5p
- hsa-miR-92a-2-5p
- hsa-miR-939-5p
- hsa-miR-9500
- hsa-miR-98-5p
